Organism: Homo sapiens
Source: ChEA3 tissue library, lung
Content: genes co-expressed with the factor in samples of this tissue

Co-expressed genes (300):
KIR3DX1, ZNF793, SPC25, MGAT4C, LRRC57, ZNF844, CA5A, C4orf36, RPS6KA5, ZNF665, CCDC122, RP11-307A17.2, METTL21A, XKR4, FAM221A, ZNF850, RP11-308D16.2, CEP43, MCF2L2, CFAP92, KCNB1, GYG2P1, NIBAN3, MTRFR, ZNF713,
CYB5R5, SLC35E3, NANOG, AC008565.1, MAB21L3, CFAP97D1, CCDC30, RP11-74M13.4, ASB3, RP11-111M22.2, PCDHA4, RP11-10O17.1, KLHL33, GPALPP1, ZNF519, CYB561A3, C15orf40, XKR9, ZNF506, SLC13A5, GABPB2, PDE12, ZNF788P, FRRS1L, SHC4,
L2HGDH, ACOT11, HYKK, ADCY2, RP5-1000K24.2, EFCAB11, ZNF766, EYS, HERC2P8, ZNF670-ZNF695, CDKL5, HERC2P5, ZNF527, WTIP, DPY19L2P2, MYO15A, TTC7B, RDH16, RGMA, CHST12, C12orf60, KIF6, GSG1, RP11-153M7.3, SCN3B,
GADL1, ZKSCAN3, HTN1, INO80C, CRYBB2P1, LRRTM4, MYLK3, PKD1L2, RP1L1, ZNF562, PDE6A, REXO1L1P, ZDHHC15, ZNF556, ZNF383, UNC80, ACBD7, HELB, ZNF445, LDHAL6CP, AL023806.1, GLIPR1L2, FGF13, GTF2IP13, CNKSR3,
GNRHR2, OPRM1, CCDC125, TMEM212, ZC3H11D, OR4A14P, TMEM182, PGM5P2, RP1-76C18.1, SNX29P2, CYSLTR1, TRPM3, SLC9A4, RP11-192H23.4, ZNF891, MED9, HINFP, CFAP69, TAF8, RAD51D, CATSPERG, POTEC, MROH7, TBC1D32, MTO1,
ZNF493, ALG11, UTS2B, ABRAXAS1, FAM47E, CES3, KIAA2012, SLC30A4, AC008072.1, GALR1, EFCAB3, CT476828.20, ZSCAN30, ATP9B, RP11-536C10.3, ZNF471, CLN5, CHRNA7, SULT1B1, TCF23, RP11-402K9.1, C4BPB, NPFFR1, STK33, ADAMTSL3,
FAM228B, ACSM2B, ASPA, SERPINA10, ATP10B, RILPL1, ACSM2A, BBS5, LINC02898, RILPL2, EPPIN, OPHN1, TCTN1, CFAP54, ZNF37BP, NEGR1, CYB5R4, CT476828.21, CT476828.5, CCDC169, PACRGL, CYP3A5, KIAA1328, ZNF99, RP11-526A4.1,
DUX4L26, TMEM45A, GRIN2B, NOS1, RASEF, NXNL2, CECR7, C2orf81, PARP15, WDPCP, TCAF2, TBC1D8B, SKINT1L, ORC4, HTN3, TRIM73, HTRA4, DUX4L19, CCDC90B, SLCO1A2, BLOC1S6, IGFL4, KPNA5, LCLAT1, AP002962.1,
GOLGA8R, RNFT2, APOL4, CTC-281F24.3, HSD17B2, HAMP, MYORG, SLC22A25, ERVW-1, TSLIG3C, OR7E94P, SRD5A1, GRAMD4P3, REDIC1, ZNF169, TPTE2P2, MIPOL1, TPH2, SPP2, FAM153B, ANKRD30BP2, ABCA9, TOGARAM2, ABCC9, ABHD12B,
INTU, SPINK9, KCNK6, UGT8, FOXD4L5, DRAXIN, PLEKHD1, OPRD1, ANKLE1, ATXN3, AC156455.2, SHISA9, AC008132.13, FAM241A, FSIP2, ANKRD20A3P, FBXO24, SFXN2, UNC13C, ZNF8, CTD-2554C21.2, ZNF568, CHST6, A1BG, ZNF200,
FTO, HNRNPA1P54, IGHVII-30-43, PEX26, YWHAQP5, PPP5D1P, ZNF785, MYT1L, SLC38A9, DISP2, C2CD3, DRC8, CACNB4, EFCAB6, DYNAP, CYP46A1, GOLGA8F, USP17L11, CHP2, TCEANC2, GABRG3, RP11-47I22.4, SLC26A8, EPB41L4A, ANKRD20A8P,
ZNF470, ATP6V0A2, ZNF667, SLC27A5, LYRM7, TYRO3, RP11-432M8.5, CAPS2, CDH8, PATE4, CSMD3, SPTLC3, LRTM3, FBXO15, TECRL, TMEM192, TMEM236, AC009299.4, DHODH, FRK, RASGRP3, TEX9, COL28A1, FAM90A24, TSSC2

Transcription factor: ZBTB8B (zinc finger and BTB domain containing 8B)
